Disease: congenital anomalies of the kidney and urinary tract
Species: Mus musculus
Database: Rat Genome Database disease ontology annotations
Description: A urinary system disease characterized by structural malformations in the kidney and/or urinary tract containing vesicoureteral reflux.
Identifier: DOID:0080205
Synonyms: CAKUT; congenital anomalies of kidney and urinary tract; CONGENITAL ANOMALY OF KIDNEY AND URINARY TRACT; MCDK; multicystic kidney dysplasia; non-syndromic renal or urinary tract malformation
Parent terms: is a kidney disease; is a vesicoureteral reflux
Child terms with annotated genes: congenital anomalies of the kidney and urinary tract 3 (1); congenital anomalies of the kidney and urinary tract 1 (4); congenital anomalies of the kidney and urinary tract 2 (4); renal coloboma syndrome (1); ureteropelvic junction obstruction (10); BLADDER DYSFUNCTION, AUTONOMIC, WITH IMPAIRED PUPILLARY REFLEX AND SECONDARY CAKUT (1)
Evidence codes: IAGP association of genotype and phenotype; ISO sequence orthology

Genes annotated directly (38):
- Srgap1 (SLIT-ROBO Rho GTPase activating protein 1): ISO from ClinVar PMID:25741868
- Nek8 (NIMA (never in mitosis gene a)-related expressed kinase 8): ISO from ClinVar PMID:25741868
- Scaf4 (SR-related CTD-associated factor 4): ISO from ClinVar
- Lifr (LIF receptor alpha): IAGP from MouseDO; ISO from ClinVar PMID:26627873
- Dchs1 (dachsous cadherin related 1): ISO from ClinVar PMID:25741868
- Tshz3 (teashirt zinc finger family member 3): ISO from ClinVar PMID:25741868
- Cdon (cell adhesion associated, oncogene regulated): ISO from ClinVar
- Med13l (mediator complex subunit 13-like): ISO from ClinVar
- Gdf6 (growth differentiation factor 6): ISO from ClinVar PMID:18425797
- Gata3 (GATA binding protein 3): ISO from ClinVar PMID:25741868
- Dnhd1 (dynein heavy chain domain 1): ISO from ClinVar PMID:25741868
- Col4a1 (collagen, type IV, alpha 1): ISO from ClinVar PMID:25741868
- Actg1 (actin, gamma, cytoplasmic 1): ISO from ClinVar PMID:13680526
- Ep300 (E1A binding protein p300): ISO from ClinVar PMID:25741868
- Bmp4 (bone morphogenetic protein 4): susceptibility, ISO PMID:24131739
- Tfap2a (transcription factor AP-2, alpha): ISO from ClinVar PMID:21204207
- Tbx5 (T-box 5): ISO from ClinVar PMID:16183809
- Tbx6 (T-box 6): ISO from CTD PMID:30578417
- Vdr (vitamin D (1,25-dihydroxyvitamin D3) receptor): ISO from ClinVar PMID:25741868
- Pkd2 (polycystin 2, transient receptor potential cation channel): ISO from ClinVar PMID:25741868
- Hspa1b (heat shock protein family A (Hsp70) member 1B): ISO PMID:20692469
- Greb1l (growth regulation by estrogen in breast cancer-like): ISO from ClinVar PMID:25741868
- Slit2 (slit guidance ligand 2): ISO from ClinVar PMID:26026792
- Robo2 (roundabout guidance receptor 2): ISO from ClinVar PMID:17357069
- Kansl1 (KAT8 regulatory NSL complex subunit 1): ISO from ClinVar PMID:24056718
- Gabrg2 (gamma-aminobutyric acid type A receptor, subunit gamma 2): ISO from ClinVar PMID:25741868
- Setd2 (SET domain containing 2): ISO from ClinVar PMID:25741868
- Fat4 (FAT atypical cadherin 4): ISO from ClinVar PMID:25741868
- Zng1 (Zn regulated GTPase metalloprotein activator 1): IAGP from MouseDO
- Mks1 (MKS transition zone complex subunit 1): ISO from ClinVar PMID:25741868
- Tmem67 (transmembrane protein 67): ISO from ClinVar PMID:20232449
- Trps1 (transcriptional repressor GATA binding 1): ISO from ClinVar PMID:11112658
- Slc6a8 (solute carrier family 6 (neurotransmitter transporter, creatine), member 8): ISO from ClinVar PMID:16738945
- Tbc1d1 (TBC1 domain family, member 1): ISO from ClinVar PMID:25741868
- Eya1 (EYA transcriptional coactivator and phosphatase 1): ISO from ClinVar PMID:16813606
- Pkd1 (polycystin 1, transient receptor potential channel interacting): ISO from ClinVar PMID:25741868
- Frem1 (Fras1 related extracellular matrix protein 1): ISO from ClinVar PMID:25741868
- Zmym2 (zinc finger, MYM-type 2): ISO from ClinVar PMID:25741868

Further genes annotated to more specific terms (14):
Pax2, Mmp9, Nrip1, Timp1, Rnf135, Celsr3, Dstyk, Igdcc4, Chrna3, Bmp7, Man2b1, Sptbn4, Tbl1x, Tbx18
